DMGDH
Homo sapiens, miEAA, miRTarBase mature

microRNAs (9):
hsa-miR-3152-5p, hsa-miR-2682-3p, hsa-miR-518e-3p, hsa-miR-132-3p, hsa-miR-6781-3p, hsa-miR-4774-3p, hsa-miR-1251-3p, hsa-miR-335-5p, hsa-miR-6836-3p
